Organism: Mus musculus
Source: TFLink, small-scale evidence

Targets (3):
- Lama1 (laminin, alpha 1): inferred by curator [TRRUST]; PMID 15220343, 29087512
- Fgf3 (fibroblast growth factor 3): inferred by curator [TRRUST]; PMID 29087512, 15082719
- Sox4 (SRY (sex determining region Y)-box 4): inferred by curator [TRRUST]; PMID 22231735, 29087512

Transcription factor: Sox7 (SRY (sex determining region Y)-box 7)
